Pathway: lipoic acid metabolic pathway
Species: Rattus norvegicus
Database: Rat Genome Database Pathway Ontology annotations
Description: The metabolic reactions involving lipoic acid, a compound derived from octanoic acid that contains two sulfur centers. Lipoic acid is a co-factor for the pyruvate dehydrogenase complex responsible for the irreversible decarboxylation of pyruvate to acetyl-CoA.
Identifier: PW:0001063
Parent terms: is a metabolic pathway of cofactors, vitamins, nutrients
Evidence codes: IEA electronic annotation

Genes annotated directly (3):
- Lias (lipoic acid synthetase): IEA from KEGG
- Lipt1 (lipoyltransferase 1): IEA from KEGG
- Lipt2 (lipoyl(octanoyl) transferase 2): IEA from KEGG
